GO term: regulation of establishment or maintenance of cell polarity regulating cell shape
Species: Nakaseomyces glabratus CBS 138
Database: Gene Ontology annotations
Description: Any process that modulates the frequency, rate or extent of establishment or maintenance of cell polarity regulating cell shape.
Identifier: GO:2000769
Parent terms: is a regulation of cell shape; is a regulation of establishment or maintenance of cell polarity
Regulates: regulates establishment or maintenance of cell polarity regulating cell shape
Child terms with annotated genes: regulation of establishment or maintenance of bipolar cell polarity regulating cell shape (6); positive regulation of establishment or maintenance of cell polarity regulating cell shape (3)
Aspect: biological process
Evidence codes: IEA electronic annotation

Genes annotated directly (2):
- CAGL0M09361g: acts upstream of or within, IEA
- RHO1 (Rho family GTPase RHO1): acts upstream of or within, IEA

Further genes annotated to more specific terms (6):
CAGL0C00517g, CAGL0G08822g, CAGL0K12606g, CAGL0M10153g, CBK1, CKA2
